Organism: Sus scrofa
Source: Gene Ontology annotations
Aspect: cellular component
Evidence codes: IBA biological aspect of ancestor; IEA electronic annotation

Genes annotated directly (5):
- GRAP (GRB2 related adaptor protein): part of, IBA
- LOC106506400: part of, IEA; IBA
- COPS6: part of, IEA; IBA
- COPS8: part of, IEA; IBA
- SLA2 (Src like adaptor 2): part of, IBA

Genes annotated directly: part of, IBA; IEA (5):
COPS3, GPS1, COPS4, COPS2, COPS5

Genes annotated directly: part of, IEA (5):
COPS7A, COPS9, PLCG1, TESPA1, THEMIS

Genes annotated directly: colocalizes with, IEA (9):
AMOT, AMOTL1, DCAF1, FLOT1, HSPA5, HSPA6, MYH9, P4HTM, TMOD1

GO term: COP9 signalosome
A protein complex that catalyzes the deneddylation of proteins, including the cullin component of SCF ubiquitin E3 ligase; deneddylation increases the activity of cullin family ubiquitin ligases. The signalosome is involved in many regulatory process, including some which control development, in many species; also regulates photomorphogenesis in plants; in many species its subunits are highly similar to those of the proteasome.
Identifier: GO:0008180
Synonyms: COP9 complex; CSN
Parent terms: is a nuclear protein-containing complex
